PD232668
Homo sapiens, Probes & Drugs

Targets (15):
- ALDH1A1 (aldehyde dehydrogenase 1 family member A1): biochemical pActivity 4.55
- AMPC: biochemical pActivity 5.45
- FFP: biochemical pActivity 4.75
- L3MBTL1 (L3MBTL histone methyl-lysine binding protein 1): biochemical pActivity 4.55
- LEF: biochemical pActivity 6.4
- LMNA (lamin A/C): biochemical pActivity 6.3
- MAPK1 (mitogen-activated protein kinase 1): biochemical pActivity 4.7
- MAPT (microtubule associated protein tau): biochemical pActivity 5.0
- NPSR1 (neuropeptide S receptor 1): biochemical pActivity 5.4
- PKM (pyruvate kinase M1/2): biochemical pActivity 4.55
- POLB (DNA polymerase beta): biochemical pActivity 4.9
- RORC (RAR related orphan receptor C): biochemical pActivity 4.8
- TDP1 (tyrosyl-DNA phosphodiesterase 1): biochemical pActivity 4.3
- TGR: biochemical pActivity 4.35
- TSHR (thyroid stimulating hormone receptor): biochemical pActivity 5.3
